microRNA set: WP512 Id Signaling Pathway
Species: Mus musculus
Database: miEAA, miRWalk Pathways mature

microRNAs (45):
- mmu-let-7b-5p
- mmu-miR-103-3p
- mmu-miR-122-5p
- mmu-miR-124-3p
- mmu-miR-133a-3p
- mmu-miR-135a-5p
- mmu-miR-136-5p
- mmu-miR-140-5p
- mmu-miR-143-3p
- mmu-miR-145a-5p
- mmu-miR-150-5p
- mmu-miR-15a-5p
- mmu-miR-16-5p
- mmu-miR-17-5p
- mmu-miR-181a-5p
- mmu-miR-18a-5p
- mmu-miR-199a-3p
- mmu-miR-19b-3p
- mmu-miR-1a-3p
- mmu-miR-200a-3p
- mmu-miR-200b-3p
- mmu-miR-200c-3p
- mmu-miR-206-3p
- mmu-miR-20b-5p
- mmu-miR-210-3p
- mmu-miR-223-3p
- mmu-miR-23b-3p
- mmu-miR-24-3p
- mmu-miR-27b-3p
- mmu-miR-297a-5p
- mmu-miR-301b-3p
- mmu-miR-30e-5p
- mmu-miR-324-3p
- mmu-miR-335-5p
- mmu-miR-340-5p
- mmu-miR-34c-5p
- mmu-miR-362-5p
- mmu-miR-370-3p
- mmu-miR-425-5p
- mmu-miR-429-3p
- mmu-miR-541-5p
- mmu-miR-758-3p
- mmu-miR-7b-5p
- mmu-miR-9-5p
- mmu-miR-93-5p
